Regulator: Lmo4 (LIM domain only 4)
Species: Mus musculus
Database: RegNetwork

Targets (6):
Ldb1, Ldb2, Ssbp2, Lmo4, Bhlhe22, Creb1
